Organism: Mus musculus
Source: miEAA, GO Annotations indirect mature

microRNAs (7):
- mmu-miR-124-3p
- mmu-miR-136-5p
- mmu-miR-149-5p
- mmu-miR-327
- mmu-miR-340-5p
- mmu-miR-539-5p
- mmu-miR-706

microRNA set: circadian sleep/wake cycle (GO:0042745)
